# Serine metabolism

Organism: Homo sapiens
Source: Harmonizome dataset WikiPathways Pathways 2024
Set type: pathway
Association: protein-pathway associations from curated pathways
Measurement: association by literature curation

Genes (8):
SRR, PSPH, TYMS, PHGDH, PSAT1, SHMT1, DHFR, SHMT2

Link: https://www.wikipathways.org/pathways/WP4688.html
